Organism: Rattus norvegicus
Source: miEAA, GO Annotations indirect mature

microRNAs (1):
- rno-miR-378a-3p

microRNA set: podocyte cell migration (GO:0090521)
